Transcription factor: ZNF692 (zinc finger protein 692)
Organism: Homo sapiens
Source: TFLink, small- and large-scale evidence

Targets (2673):
DTNA, TMEM39B, ARMCX4, SLC12A4, SNX17, RPA2, HLA-DMA, FANCG, CD320, GEMIN7, FAM234B, CHST11, CNP, ZNF217, PRMT3, HIC1, GOLGA7, PRKCZ, CDCA5, YWHAE, THBS4, BMI1, NUFIP2, DDX31, EIF4H,
SDF2, GTF3C5, LURAP1, CCDC43, CCDC175, NUCKS1, ZDBF2, HM13, C4orf36, NIBAN2, STX18, EI24, MIGA2, HSPBP1, PGK1, ZNF790, ANKS1B, PARD3B, ZBTB40, MARF1, HYAL2, RABEP2, SESN3, BDKRB2, NOLC1,
NMT2, TMEM69, PPM1H, FANCE, PSME4, PXN, KCND1, ENAH, TCFL5, GNAO1, PBX1, DIP2B, SIRT4, VAMP1, KLLN, SPTBN5, AKAP11, GUK1, SLC25A1, SLC6A12, DOK4, ERCC5, CMC4, PLEKHG3, SIAH1,
NCKIPSD, MT1F, VILL, NRBP1, UNG, SCRIB, FOXQ1, SCAMP5, PPP2R5C, CAV2, ANKRD40, USP30, USP20, MVD, SLC24A1, MFAP2, TSPAN31, RNF150, NLE1, ACTR1B, NUBP2, TAFA2, DENND6B, METTL2B, SLC4A11,
SAMD11, SYNM, FHAD1, ACAA2, SNX15, ZNF668, C17orf75, HSD11B2, DKC1, ITGA3, CUL3, MADD, RBBP5, CABP1, ZIC2, PRRG2, FAM161B, NKAPD1, GNB1, BAG4, SF3B2, EEA1, EGLN2, CSK, BRCC3,
MLPH, CENPT, MLXIP, ARL3, ING5, FNIP2, CHMP6, KRT7, TRMT6, FAM76B, ACTN4, BLOC1S1, PLEKHM1, PIAS4, ST6GALNAC2, CLASP1, B4GAT1, SCAMP4, DZIP3, HMGCL, GALNT5, C6orf52, EIF6, SGMS1, CFAP73,
NCOA7, ONECUT1, NFAT5, SYS1, KDM5B, IFTAP, SOX7, RPS4X, TEDC2, NOL4L, NUCLEOLIN, SS18, SLC2A4, PDGFB, BARD1, FOXN4, ISG15, ENHO, CCDC106, P2RX7, SSBP4, ZNF625, AP1AR, PWWP3A, ABHD14A-ACY1,
DUSP16, ZCCHC4, GMNN, SMARCA4, CEPT1, TPRN, NOC2L, NAGK, SHKBP1, MAPK1, SMOX, PAX6, MPZL1, SELENOW, SH2B3, MAST4, ANXA2, AP2S1, EXOC8, PTMA, MZF1, IL10RB, CARD19, AQP1, PCNX3,
SLC36A1, PSMC3, GET4, WDR89, SLC4A1AP, NIN, SFN, SPG7, MCM8, NUDT19, GALNT10, GPS2, SGPP1, ZNF714, B3GALNT1, JOSD1, DTWD1, KLHL24, AXL, RPS29, DNAJC12, COMMD2, PDCD6IP, TLN1, KAZALD1,
RUVBL1, DDX47, BCL9, OCC1, ANK1, ZNF385B, CP, HTRA3, ZFX, PRRC2A, CFAP74, CHMP4A, NUMA1, IGF2R, TM2D1, TMEM184B, ZNF276, HIPK1, ENTPD7, RBAK, TOX4, TNFRSF21, HSD17B4, SPRTN, TCTN1,
MPHOSPH10, RBM15, LEPROT, EXOC4, INCA1, SLFN5, CWC27, CCNI, KRT17, CISH, NDUFC2-KCTD14, FKBP4, RAB2B, SEMA3A, UBE2E1, ZNF827, STUM, RBMXL1, GTF3C1, ZNF44, BICRA, ODC1, CDC42EP4, C6orf58, UBA52,
GBX1, TBC1D4, MSL1, MRPS18C, TRRAP, MRPL33, VEZT, ACSS2, ARID1B, BAP18, ATP5MC2, PSG4, TNRC6C, IGHMBP2, MALT1, CYP2E1, NHLRC4, UBE3C, FZD1, DNM1, KCTD19, VGLL2, PPP1R3B, VMP1, GPAM,
MRPL54, SDC1, CCNG2, KATNIP, KIF16B, CDIP1, NOL7, SREK1IP1, CDK5RAP1, ZSCAN29, GPATCH3, LGALS1, XKR6, ZNF609, ZNF654, IGFL4, LMO7, CPVL, MYO1C, FRG1, FXR2, LRFN3, COQ6, YPEL4, DAZAP1,
ZNF395, HROB, ENO1, PDZD7, TAB1, SEMA5B, USP2, TEFM, PATZ1, CIP2A, LRCH3, FIZ1, PPP2R3B, CPM, PTBP1, ILF3, INTS1, MME, FHOD1, SH3RF1, UPP2, KLC4, ALKBH2, SUPT6H, WNT2B,
MRM3, SPRYD4, TSPO, FAM184A, GTPBP2, BMS1, FAM3C, NMD3, MICAL2, PMS1, TRIB3, KIAA0513, PDXDC1, HOXD8, ISLR2, EIF2AK4, SEC14L1, DDAH1, METTL8, RGS3, SPHK2, ACBD3, GIT1, HFM1, VPS51,
PTPRZ1, IPO11, EPS15L1, TARBP1, SEH1L, NDUFB3, POC1A, LRRFIP2, GALNTL5, ZNF233, RFTN1, TGFB3, ZNF169, TRIOBP, VAT1L, INO80B, MYL12B, PFDN4, DYRK1A, OLA1, KAT2B, MCRIP2, MOB3A, MEF2B, TLE5,
UBE2A, MVK, LIG1, HOXC5, MKRN1, SRRM1, RAP1GAP, LRRC8D, IL5, H3-3A, SHLD2, KANSL3, SYNPO2, THAP4, POC1B, ZNF691, PRICKLE1, MRPL13, MAPKAPK3, BCL2L11, HERPUD2, CDH2, FAM114A2, CCDC47, RPP14,
LTBP4, KCNA1, PRPSAP1, CACNB3, NOXA1, COIL, ZNF865, PRKCE, DCAF7, PPP1R21, SIN3A, EIF2B4, TRAJ7, BIN1, REST, WNT5A, CYBRD1, SACM1L, CAPZA2, PDCD2L, GBA1, ZNF704, PCMTD2, INPP5A, HOOK1,
KNOP1, NID1, MCOLN3, LZTS3, LMTK2, CALM2, PPFIA2, CMTM3, SLIT3, CRTC1, LHX2, PIK3IP1, FBXL5, JKAMP, TVP23B, WDR26, PIH1D2, ZNF581, CD109, RBM18, IKBKB, CCDC174, ERRFI1, TMEM145, GTF3C3,
TMED1, GGPS1, DUSP15, ASPHD2, KIF15, ALDH1A2, SLC7A7, PI4KA, SVIP, HNRNPH2, GIPC1, TFAP4, TEKT3, CYRIB, SUV39H2, ZNF526, TLE2, SOCS2, ABHD14A, FRRS1, C22orf46P, PPP2R5B, INIP, POLR2J3, KAT6B,
TNIP1, PRPF6, ERF, LRP6, BZW1, UBQLN4, LRRC4B, GINS4, SLC9A1, DUS1L, PHF3, TAOK1, SYNC, TXNL4A, UQCRQ, GNAZ, PDK1, METTL9, EMC4, GAPDH, TBPL1, CPSF6, ZSCAN5A, NECAP2, ACTR3,
PRELID3A, RPL29, OXCT1, RGS7, COQ3, STOML1, GNL3, RWDD4, KCNC1, IKBIP, PSME3IP1, FANCC, NDUFS3, PKNOX2, PRMT5, DVL2, APOBEC3B, NUB1, CFAP61, GPS1, SPC24, CHD1, LACTB2, SYTL2, SNX13,
LIN7B, RAB4A, COMMD8, CHD1L, THEM5, SRSF11, IZUMO4, SYS1-DBNDD2, PRKCD, VWA2, PTK2B, SAXO5, ADNP2, ZNF280D, ATXN2, COL4A6, B3GNT8, BTG1, COL5A1, USP35, TNFRSF8, ZNF345, SHB, POGLUT3, GGCT,
OTULINL, NFE2L2, COL7A1, RINT1, MAP3K12, MBOAT7, CHTF18, TMLHE, VRK2, RTEL1, PKNOX1, EML2, JAG1, IKZF3, GARIN5A, TMEM143, HECTD1, MLST8, AP1G2, DGAT1, POMGNT1, ABCA3, IRF9, RAD50, DCBLD1,
CDKN1B, PPT1, CYP20A1, LMNA, PSMF1, POLR3K, ACVR1, GOLIM4, VARS2, ANKRD23, ZNF567, TRDMT1, GRAMD1B, RAB26, GORASP2, ITGB1, EBAG9, SEC13, ACTR2, ADAMTS1, NCKAP5L, CSNK1E, IGKV1OR2-108, NSD3, DAB2IP,
MACF1, TIMM8A, XXYLT1, ANKRD24, DIAPH1, DERL1, MMP11, PIERCE2, ARMC8, MPPE1, PRKACB, ZNF821, COLGALT1, PCLAF, KDM3A, SATB2, TTC7A, RBM8A, LARP1, HDGFL3, SEMA7A, APLN, NANOS1, POLD1, TAF1A,
PCNX2, PRKRIP1, AP3S1, PTCH2, DEDD2, MEN1, CAPNS1, DNAJA2, ZNF473, DDX54, ARAP1, FAU, POLDIP2, ATAD2B, SCNN1A, H4C1, DNAJB1, USP15, DHODH, SF3A2, L3MBTL4, TBX18, NR4A1, DDX51, TRNP1,
TBC1D22A, BROX, YPEL5, KDM3B, ZC2HC1C, CAPS2, NECTIN1, KDELR2, KMT2B, TXNRD1, GLOD4, ZBED11, IFT25, MGMT, GNB2, SPAG9, NAE1, EIF2D, ZNF629, ZFPM1, ZC3H14, C1QTNF6, TMEM63B, WDCP, BHLHE23,
KRT8, HEMK1, RBBP7, TFRC, MNT, PTP4A2, RPL34, RAD51AP1, RBM42, AP1M1, CRIPAK, MTBP, SVIL, YTHDF1, ZNF549, ME2, TNS1, TSPAN9, RAVER2, GOLGA3, RNASEH2A, SCARB1, SNAP29, CARD8, MTIF2,
PAF1, PDE6D, MACIR, CCT4, ALG1, EN2, KLF7, EIF4A3, RAB3IL1, PAXX, CAMKK1, ZNF335, ZC3H6, PDE4C, CYP24A1, MORF4L1, NABP2, MXI1, MAP3K21, NOL12, PRDM10, ZNF511-PRAP1, PPP4R3B, CMTM4, VMA12,
NTMT1, LMBR1L, PNCK, CRELD2, KREMEN2, ZNF227, CUL7, PGBD5, POLR1A, DHCR7, PTGER4, CIB2, OBSCN-AS1, ITGA7, AP3B2, NUP155, PPP1R14A, STARD3, AFF3, CABLES2, RBCK1, PPM1D, TXLNA, C8G, KHDC1,
ZNF506, WDR20, MIDEAS, AHDC1, SPOCK2, USP54, PARK7, FNTB, MTUS1, UTP4, TMEM248, PFKL, NCAPH2, OLFM1, CDK19, KIF2A, DDX19A, SLC9D1, CFAP53, INAFM1, WDR25, ZNF623, RPL31, ZNF554, SOD2,
ATXN7L1, EXOC5, TRIM44, CRELD1, NTRK3, TYW3, LRCH4, ELF3, CKLF, OGT, DRG2, TMEM147, RAB13, CAPS, PHIP, TTC32, EEF1A1, SBDS, MDP1, TMEM101, CORO7-PAM16, ZCRB1, SMAP2, RSPH4A, STK25,
FBXO31, CNIH3, PALLD, ALKBH3, ATAD2, CRYZ, LMCD1, HNRNPU, KYAT3, SLC7A6, CCBE1, MEA1, E2F2, SF3A1, LRP3, SIDT2, STK26, CEP162, RPS26, GOLPH3, ABHD2, DPP8, CCND1, RPS7, FLOT1,
SNED1, R3HCC1, PSMC4, POLR3F, EPN3, SLC33A1, PCDHAC2, MAT2A, MAFG, TLK1, BAIAP2L1, RNF14, CCDC136, WDR13, PIP4K2B, CBX6, ACTN2, LAMTOR2, GCC1, STAU2, RSU1, MATCAP1, LMBR1, ITPR1, BMP4,
ANKMY1, FJX1, MCM5, ATP6V0A1, AP3D1, BCL7C, NBPF11, FAM241B, FXYD7, FAM124A, KLHL13, TBL3, ZNF596, ADAP2, RAD51B, GNGT1, SERP1, FAM53C, PSPH, MANSC1, ZFPL1, ABCA1, TMEM51, SLC6A1, NSMCE2,
MTMR3, HAS3, FBLIM1, PTCD3, NRP2, SLC35E2A, KIAA1586, LMO2, FAM177A1, FAR1, ATP1A1, AAAS, LRRTM4, PAN3, EPS8, ZC3H12A, FANCD2, VANGL1, ARHGEF19, GCDH, INAFM2, PPP5D1P, STX4, PTK7, CNOT8,
MBTPS2, TNRC6A, PPP3CA, SLC9A9, VRK3, POLR1G, TXNDC17, PTPN12, TMEM263, NAPSA, GINM1, CYTH2, ETS2, SMG8, LMF1, METAP1, GABRA6, HDHD3, GGA1, KCTD13, RBM22, WTAP, TRUB1, TRIB1, MNAT1,
CCDC157, RCAN1, PLA2G4C, NDUFV2, DGAT2, RTN2, PPP4R2, SEM1, CCL27, CHGB, AIDA, ZNF674, RASSF8, ACOT7, GSR, ZNF800, NUDC, CELF1, NDUFS8, SERPINE1, UBE2I, SLC1A5, MICU2, GADD45G, ZNRF2,
PPP2R1B, AGPAT3, PCDHGA11, VASP, APBA3, KBTBD8, FASN, GPR146, PLXNB2, SNRNP70, ZNF384, MSANTD2, FBXO36, MTERF4, PRKAG2, ATG2A, PLEKHG5, HOXB9, AP5M1, TMX2, TNNI3K, MRTFA, LRRC59, DUSP7, HEBP1,
SCAMP2, SREBF2, TENM3, FBRS, NME2, LARGE2, OFD1, CEP83, RRP15, PTK2, HOXD11, UBE2G1, NR2C2, TRABD2B, CAPN1, FOXP4, DNAAF3, JUNB, FEM1C, DDX55, CBX4, SIM1, THAP9, IER5, EPHA5,
ZNF70, PIAS1, NPTX1, TMEM230, SUN2, FBXL7, QTRT1, ETV6, ANKRD6, OXGR1, SMARCD2, HAUS8, ZNF212, PREX2, LMO4, EXPH5, CCDC9, MIDN, MEGF6, NDUFA13, CKAP2L, ORC3, RTKN, PCBP3, ZNF45,
ORMDL1, LAMP1, PHPT1, C11orf68, SPRY1, SF3A3, USP11, XKR9, ACYP2, PRICKLE4, ASIC1, CBFB, SH3GL1, SMARCC2, P2RY2, KICS2, ZNF646, TMCO4, GPC6, DGCR8, DST, FAM13B, EPB41L5, NAGA, ZDHHC1,
NUP188, CELF3, KANK1, MPLKIP, MED13, NPRL3, LGI4, CALD1, TRAPPC2, SNPH, SCAP, TMPRSS3, MRPS2, DRAP1, NR3C2, CCDC83, ZNF555, EMC1, ARHGAP24, ABCC10, CCDC33, REEP6, MYD88, LRRC49, GLYR1,
KCP, SIGIRR, SIRT1, MMP16, CRBN, EMC3, NTN4, SMIM1, ARMCX5, SNU13, SMCO4, ARRB1, RSL24D1, PTEN, UBTF, ZCCHC2, PPP1R42, ASAP2, TRIM37, FRAT2, UQCRB, SP3, KPNB1, ASH2L, S100A2,
PURG, PSMG2, PTPRS, CAMTA2, SLC7A5, CIZ1, BECN1, RFX1, FRS3, BACE1, UBE4B, RESF1, NCOR2, EIF1AD, TMEM186, SYN1, ZNF410, HMOX1, SERINC4, CLCN7, KPNA4, DNAJC2, FDFT1, RNF6, ACTR5,
IRF2BPL, CIMIP5, EFEMP2, KMT2C, POLR3E, LRRC8E, ADAMTSL5, ARHGEF25, CFAP119, SMTNL2, FHIP2B, DTD2, AKAP10, ANKLE2, ERGIC1, AIFM1, TMEM187, ITGB5, PEX11A, NCAM1, ARFRP1, ZNF564, CENPE, CPEB1, ZNF30,
PRKD2, TBKBP1, SYTL1, EIF4E2, ANAPC5, ACP2, LGMN, STARD10, PALM2AKAP2, NUF2, SH3BP1, GPR108, HSP90AB1, GTPBP3, MED29, ACACA, CXXC5, RERE, DLD, ASXL3, C5orf47, INO80C, HOMER2, EBF1, FAXDC2,
ZDHHC16, ZNF692, IRX3, PIERCE1, PIK3R4, MAP3K13, MRRF, AK4, SETD1A, DMAP1, ATP6V0C, SELENOH, ZSWIM3, ZNF775, SLC25A28, TMEM259, MAP2K2, UBE2H, MTHFS, COPS7B, STK10, PVALB, OLIG1, VCP, BRSK2,
BBS2, TMEM18, GMEB2, ASPHD1, PUSL1, PARL, ENSA, VDAC2, ZFP69, ANGPTL2, ITGB1BP1, TIAL1, FOXC1, EXOSC9, ETV5, IFRD1, SRSF1, MFAP4, DDX19B, NELFA, NR1H3, NATD1, CNTNAP2, MEIS1, ADGRB2,
IL20RA, MED12L, TAFAZZIN, MTG1, B9D1, FOXN1, GPR85, NECTIN2, ITPRID2, RANBP1, NUP133, SUMF1, LIG4, ARID1A, NRBF2, PPFIA3, CCSER1, BACE2, SKOR2, PHETA1, CUL9, IL12B, TNPO1, CHTF8, SFSWAP,
TRPM3, GTF2A1, TAF8, MIS12, TMEM87A, ZC3HC1, MEAK7, SLC6A15, GSPT1, EDF1, CSTF2T, SEPTIN8, THAP10, CENPS-CORT, PPHLN1, PTPN21, LZTR1, SYCE2, CKB, MFAP3, FAM227B, DLG3, ZNF442, ODAD1, RPL10A,
TBC1D15, MSL2, IRF3, GSTZ1, HIVEP3, DAD1, CAMK2N1, MORN4, INO80B-WBP1, C16orf46, KIF18B, FAM107B, C2orf92, IL15RA, KIAA0319L, SYNDIG1, AGPAT4, COMMD4, SEPHS1, RABGGTA, LMNB1, STRN3, AIG1, MCC, ZNF749,
C21orf58, GTF3C2, ZNF687, PAPOLA, SYNPO, UBE2L6, FASTKD2, SYNJ2, FPGS, SUZ12, SIRAL2, TRIM7, FAN1, DESI1, TSEN34, ELL3, FAM222B, NRXN2, MGRN1, TMBIM6, TWF2, DHX33, CA14, TCF12, EMC9,
MYO3A, PCSK4, ACOX2, FAAH, ZNF511, SLC6A8, FBXO44, NR2F1, ENPP1, H2BC4, EVA1C, LSM1, SUPT5H, RASGEF1B, CSHL1, TOP3B, PAFAH2, KCNIP2, SLC25A23, SPAG7, SEC24D, WDTC1, STMN3, EPHB4, MACROD1,
FXYD5, ZBTB7C, GPX1, CZIB, FBXO24, GXYLT2, AXIN2, RNF128, DCAF5, CDHR3, REPS1, DCLRE1C, RIMOC1, NCSTN, SLC25A10, KCTD21, ADRM1, PCNT, EMP3, ATP6AP1, SLC8A2, CNNM4, CDC42BPB, RNF145, PHB1,
ARNT2, CCPG1, RHBDF1, ZNF521, KLF16, SLC9A6, LACTB, MPP2, AMPD2, TRAF4, KDM1A, RSPH14, MAST1, ATP6V1G2, TRIP4, CYREN, IGF1R, PER1, DAP, SPATA20, BCL7A, ELAVL2, SLC27A6, ZC3H3, SLC9A7,
TRIM13, DOLK, VPS13B, ATP9A, AARS2, ZFP36, WIPF2, MRPL49, NOL3, RNF130, KDM4B, CEP57, EPHA2, PARP2, WDR18, PISD, DNAJC5, ABCC3, ARID4B, EXOC7, KCNK1, STK35, KCTD15, CLASP2, ATG5,
LTN1, TMEM268, FREM2, PSMB4, JADE1, ZNF444, SMG9, SFTPC, LRIG1, IST1, ZNF524, PDLIM7, SIRAL1, USP36, GFRA3, TG, HECTD2, SNX11, DNAJC25-GNG10, HMGCS1, ANP32E, VAX2, PRPSAP2, AANAT, UPF3B,
ENPP3, VPS50, SYTL3, CEACAM7, FILIP1, SNRNP25, CUEDC2, FSTL3, TAF12, PNRC2, CXCL12, ANTXR2, VPS29, SAMD4B, DIPK1A, ITPRIPL2, APOLD1, ACAT2, USP31, SH3RF2, TSPAN2, CABIN1, CIAO3, SLC46A1, PHLDB1,
PAK1, NEU3, POFUT2, TDP1, THTPA, FAM24B, PHYHD1, DAB1, DNAAF5, PEX3, NAPA, LRRC42, DCAKD, ZNF7, CIC, ATG4B, DLEU1, WASHC2C, UBALD2, CCDC28B, HYPK, GREP1, YPEL3, L3HYPDH, HTD2,
MTCP1, ZNF562, NFKBIL1, ZSWIM8, LTBP3, SCRN3, KDM1B, SYNRG, ZDHHC21, KCNB1, NME1, CNOT2, MANEAL, ALDOA, SPAG4, KCNIP1, CCNE1, CALM3, RARA, COMTD1, KLHDC8B, CYB5R1, CPEB4, DERPC, EXTL3,
TSLIG3B, ALG1L1P, AMPH, COMMD9, NOSIP, MLLT10, DDX49, CDK10, PPP1R13L, TDRD3, SLC25A37, PMPCB, TOP6BL, IDH3B, MEGF10, ARID5B, INTS15, SPOCD1, SREBF1, RAD9B, MARK4, E2F3, SURF4, PDS5A, ERAP1,
PCGF5, NFKBIA, PTOV1, MYCL, SLC23A2, KRT18, MECR, NOC4L, FAM89A, QRICH1, KCNK5, ALKBH7, TRIP10, DRC8, TUBA1A, ST20, TTC28, BORCS8, SERTM1, GULP1, CCDC184, MDH1B, TARS2, TRAPPC2B, YBX3,
URB2, CHEK2, STAT3, REXO4, TRABD, FUCA1, RHOBTB3, NAAA, ZNF780A, HOXD13, ECSIT, GTF2B, CGGBP1, ALG10B, CCDC88B, ATP1B1, CYTH1, PLEKHG4, GFM1, OSMR, HGH1, SKIC8, PRSS23, OSGIN1, CORO7,
CASTOR1, VWA7, RASSF2, FGFR4, SYNGR4, ZSCAN30, ACOT8, BABAM1, BUB1B, SERTAD4, CYB5B, JAK2, CORO1A, PRRC2B, TTC5, XPO6, IL17RC, RPL15, ZFP92, ARHGAP10, ODF2, ATXN7L2, CRYBG2, RAB31, CCL4,
RILP, FAM8A1, ZNF839, BBOF1, ACHE, PTPRD, XRCC6, COPE, AMOTL1, PAK1IP1, RPAP3, COL20A1, STX11, WIF1, PLOD1, ZNF773, ANXA6, PIP5K1B, TSSK6, RHOQ, BMP1, RPRD1A, HACL2, MAPK3, EXOC3L4,
C19orf38, LIMA1, C19orf53, TK2, GLYATL1, ABHD14B, CNOT6, SAYSD1, EHD1, G2E3, TMEM128, BLTP2, CDK5RAP3, CTSC, ZNF10, HMGN1, CBX7, C1GALT1C1, ZNF625-ZNF20, MYH10, EFHB, DHRS7B, ZNF398, SACK1C, CREB3L2,
NBPF12, ECH1, HBS1L, FGF8, ISYNA1, KIF1C, CPLANE2, MCEE, WDR31, PCBP4, KPNA3, PPP3CB, LEPR, GGACT, ELOVL6, SEPTIN1, RNASEH2C, DMTN, ACD, UBE2F-SCLY, RNF32, CRYZL1, GCHFR, KCTD11, CLN8,
DCAF17, EIF4ENIF1, LMOD1, REEP4, TRIP12, PTPN1, FAM174B, CIMIP6, SLC25A45, MAIP1, ACOX3, TARS1, EXD3, ELL, RMC1, BTBD19, ANKK1, ADRA1A, OSM, PRDM11, C9orf78, AFDN, CLIC4, PET117, NUTF2,
ADPRS, STX16, OTUB2, FAM20B, RBM15B, DRG1, CCSER2, GFRA1, NFIA, CSPG4, STAP2, TGFBR3, GM2A, KAT7, PDE2A, RRP1, ZNF416, GLA, CLTCL1, MRPL1, PEPD, RMND5B, EPHX2, TEX2, C6orf62,
ENDOG, KIAA1143, CC2D1B, GTF2F2, NCOA5, PRR7, ITGA2B, RRM2B, ABCD3, ENKD1, FMR1, CENPU, KLHDC10, FZD9, PURB, KAT14, UTP23, RSRP1, KLHDC9, MAP1S, DIXDC1, RAB5IF, ZNF117, TJP3, OTULIN,
PQBP1, UNKL, SCN8A, DEXI, PDE4A, CYP4F12, TMEM39A, MRPL2, HSD17B14, SYT14, JMJD4, HSPA6, DIABLO, CTIF, ZNF230, DDX42, C8orf88, TM7SF2, POGLUT1, ARPP19, SENP8, BCR, ZNF221, TASOR, ZNF747,
MARCHF8, ZNF846, FBXW5, TTI2, BOC, HP1BP3, RPL18, SNRPD2, INTS11, DAZAP2, IDUA, UCN, WBP4, THUMPD1, CCDC91, KLF4, FGF1, RBM17, GPT2, MIOS, ZNF420, DYNC1I2, UBE2F, ACP6, CCSAP,
GINS2, SETD5, BCL2L12, PPP1R15B, KLHL17, STK32B, FAM193B, GABARAPL2, FKBP3, SYNCRIP, KATNBL1, RWDD3, PDE8B, BAZ2A, SNRPD3, ZNF425, DDX21, HSF1, SLC49A3, DPY19L1, APRT, CORO2A, RPUSD1, SNAP47, ATL2,
ADAT2, DPP9, OTUB1, PPP1R14C, DMC1, CASZ1, DOHH, MRTO4, ETFBKMT, CISD3, TUBGCP4, GLI3, CFL2, MRPL3, MICAL1, NFKB1, FOXO3, TTLL9, ARF6, ROBO1, EXOG, TNK2, TOMM22, DNAJC25, GTF2H4,
CRNKL1, MAP1LC3B, KRABD5, TAF11, ZBTB22, COL4A5, CLK3, ZNF48, CABYR, TOR3A, MEF2D, INTS5, ASCC1, CCNI2, TRAM2, GPBP1L1, IMPA2, SOX5, RBP7, TSR2, PLK3, MRPL14, ABL2, EIF4EBP1, MRPL4,
HOXA13, METTL15, CCDC57, PPP1R16A, EIF3G, OGDH, ANKHD1, STX3, NDUFC1, ZNF225, RPL37, RPAP2, TRMT2A, EZR, NKX3-2, CHIC1, RRAS, INTS14, LUC7L3, SGTA, RAB11FIP3, LYPLAL1, DUSP6, DAGLB, MICU3,
MTCL3, TXN2, CENPS, ESYT2, BIVM, H2BC18, RAB11FIP1, RBM39, MAFB, ERI3, NEO1, PMM2, TXNDC11, HECA, TCTA, LARP4B, HEXIM1, REEP3, ZNF579, NCOA3, ANKEF1, B4GALNT1, THAP1, INTS12, MIEN1,
STX16-NPEPL1, IFRD2, CACTIN, PPP2R5E, PPFIA4, ANKHD1-EIF4EBP3, KDM4C, GMPPA, HDAC2, CALM1, TNNT1, CDC25C, UBN1, FAM89B, SYT8, USP22, TRAPPC11, GARRE1, NAT9, IQGAP2, MRPL39, PLBD2, MAP2K3, TCEAL9, TLCD3B,
MAGI2, TP53I13, SPSB3, PEX5, SMS, VAPA, RPLP0, WDSUB1, PHYHIP, SYNGR2, INPP5J, NFIB, DUSP14, BRF1, NOVA1, TRIM35, ZNF267, FPGT, PROX1, POMP, TAMALIN, TSC22D4, MRPL28, FNIP1, GLO1,
ZNF580, COMMD1, ABHD13, AHSA2P, ADNP, TSHZ2, SCUBE2, MRPS23, VAT1, CDCA3, DNAJC6, IGF2BP3, ZNF639, SZRD1, GRIK3, PSAPL1, NUP153, SSU72, XTBD1, NXPH1, RPL23A, C17orf100, FMNL3, STEAP1, SLC3A2,
CENPF, TBCD, MED31, HSP90AA1, GABRB2, AMPD3, PRKCI, ALG14, IRF5, TENT4A, EFNB3, FAM117A, SLC2A8, CRYM, FLVCR1, PNPLA6, TUBGCP2, MKLN1, HNRNPUL1, FBXO21, ACTN1, BMPR2, FBXO34, SERPINB6, CLOCK,
HDAC5, SMIM13, SLC44A1, RPL36, PINX1, NDE1, TSC2, TIMM17B, PNRC1, ZNF709, NECTIN3, TTC23, TBC1D5, NREP, RUFY2, ZCCHC7, NEXN, GSTCD, NAA30, GPSM1, NDUFB6, MCOLN1, ADGRA2, KCTD17, MAT2B,
CD2AP, SLFNL1, MED9, TMEM203, DLGAP4, DNMBP, SIK3, TGFBI, ZNF527, TCP11L2, RIF1, APH1B, GRHL3, EDEM2, ZBTB44, BHLHE41, SLC19A2, ENC1, LHX3, TNRC6B, NAV2, AOAH, NFE2L1, IFFO2, ZNF589,
ERICH6, PAFAH1B1, GGA3, PAX2, NSD2, FMNL2, BAX, BRI3, MCFD2, CHKB, ATP6V1G2-DDX39B, RUNX1, HBP1, SYMPK, ZNF493, PGAM5, ARRDC1, PPP3CC, USF3, ZNF394, NIPBL, TGFB1I1, SNRPD1, PHLDB2, FAM131A,
UHRF1, MARCHF4, IL18R1, ZNF710, MTMR9, NXN, NDUFAF1, METRN, GDF9, RPL10, ELK1, TMCC2, NUSAP1, LDLR, RYR2, HECTD4, LRRC36, RAC3, CNOT7, ARHGEF12, SERF2, ZC3H18, MPND, CLUH, TUBB4B,
RPL38, NEIL1, SH3GL2, CFDP1, POLR2C, ARHGEF16, ANO8, MTHFD1L, RARS1, WDR93, POGK, GHR, SLC7A1, CA8, BEGAIN, MICOS13, WHAMM, COQ4, NBEAL2, TBC1D19, MED30, NEK7, FERRY3, KIF1B, ZNF417,
LEMD2, CDK2AP1, ZNF77, FGD6, ZNF622, PPARG, PSTK, H2AC6, QPCTL, CBFA2T2, ECI1, GNAS, ELAVL1, HMG20B, RPS20, CHRNA4, TGFBR3L, MXD4, FAM78B, FOXN2, POMT2, TCF4, ATN1, CKLF-CMTM1, PDE8A,
TIPE1, GADD45A, SOS2, MGAT4B, ATG101, BRD2, ADRB1, FUNDC1, CFAP410, CHP1, EXD1, PLCB4, TTC4, SLFN11, DENND5A, CDH23, LSM5, GTPBP8, NDRG2, OBSL1, RIT1, FAAP20, DCP1A, UQCC4, TBX20,
HELQ, SMIM22, BRPF1, LSG1, POU3F1, ABHD12, AQP7, REXO1, RFC1, PDP2, PIEZO1, PCDH7, MTFR1L, TONSL, PXK, ARHGAP45, PTTG1IP, IQCK, PDF, ZNF350, TPD52L1, CCT6A, PBX3, GLIPR1L2, EXOSC6,
RNF40, KRABD3, NDOR1, PBRM1, AGPAT2, DLG1, PLEKHG7, CADM4, SLC1A3, SRD5A3, UTP3, ARMC9, RBM28, NAP1L4, SMIM8, MAVS, ZGPAT, C8orf76, NRN1, CAMK2B, CCND3, NPAS3, GMEB1, FGF9, CYP46A1,
LAMTOR5, KAT5, INTS6, EFCAB14, MAGI1, VPS37A, ZNF354A, MPI, MC5R, LRRC37B, PSMC2, SPIRE1, ERBB3, ARG2, RAB5A, NSFL1C, EMC10, TMEM255A, TRAV12-2, ATOSB, CKAP5, AFAP1L1, PNP, STAT5A, SOX13,
TNPO2, FLT3LG, RPL3, CREB5, TAF5L, PCDH1, ETV2, FOSL2, PSMD6, POU2F1, RHBDD1, SREK1, ZNF292, R3HDM2, ADGRE2, LRRC37A3, C7orf25, NOTCH2NLA, G0S2, PDIK1L, WDR1, KLHL14, BARHL1, COX20, IFT81,
GAD1, MYO9A, SMAD2, PABPC1L, RPH3AL, PCBP2, PRDX2, KIAA1671, UFC1, ZSWIM9, PEMT, ABCF3, CUL5, DTWD2, MRPL44, MAPKAPK2, LRRIQ3, SERPINE2, DELE1, TMEM131, UPRT, HERPUD1, CCN1, WDR11, SMAD1,
AVL9, WRN, ECE1, SH3BGRL3, HES4, RHOJ, BAG3, PTPMT1, MICAL3, DOCK7, ULK3, SENP3, PPAN, RAC1, WWOX, SETDB1, FBXW8, PLCD3, COQ8B, ZNF563, CELF6, SLCO4A1, IQCN, PITPNA, ZNF248,
MXD1, ERV3-1, TIPRL, UPK3BL1, C8orf58, MAP3K15, PLD3, GINS1, MFSD12, ABR, CDKL5, PSEN2, CELSR2, DCUN1D2, ESS2, SLC39A11, METTL26, MED23, POP4, PDE7A, SNUPN, DNAJC18, LHX9, OIP5, FBXO17,
CBR3, TXLNB, SEMA6C, CDON, AP3S2, ST7, RAB8A, CTNNB1, CACHD1, KIAA1958, POLD2, RPTOR, CCNC, ROR1, DGKQ, GPHRA, ETHE1, SETD9, BAIAP3, DNAJB12, ITPRIP, MLEC, TIGD1, POC5, ANKRD39,
TPRKB, NDUFC2, DERL2, MAEA, TRIM2, ZNF426, DDAH2, UVSSA, IL1RAP, TUBA1C, GID8, TXNDC5, TYW1B, INPP4B, ITSN1, GOLGA4, PLD6, GANC, RAB37, CSNK1D, SEPTIN10, HMGN4, RGS5, STKLD1, TGM2,
SEMA6A, GLUD2, RARS2, TRUB2, CLTB, SEC31A, ACBD7, PSMD13, PFKFB4, CTDSP1, TSKU, ATG12, HEXA, BANF1, C1R, GLRX5, SAR1B, SH3BP2, RFXANK, PARP6, EPC1, C19orf73, PBX2, BRD4, POC1B-GALNT4,
ZNF606, SFXN5, POLE4, SRPK3, STON2, MRPL36, ZNF397, MRPL21, SCRN1, CUEDC1, FOXJ3, NAGPA, GLUD1, P3H3, NAPG, WDR36, TOP1, PLEKHG2, MTA1, VPS16, APLP2, PHRF1, LMF2, C1orf198, SNAPIN,
C3orf18, RCN1, SOX8, SLC39A3, BCL2L2, TYW5, STXBP5L, ZCCHC24, CNOT1, ACAP3, SPPL3, MAST3, ELOVL1, TUBB3, HACD3, RBAK-RBAKDN, EIF3H, PIR, TFAP2A, TBC1D14, SPTBN4, COQ8A, CDK7, GATA6, SPAG8,
SOWAHC, TTLL12, FAM174C, STUB1, TYSND1, ZBTB8A, ARHGEF3, CDC42, APAF1, HGSNAT, DUSP1, MEF2C, TNFRSF25, TNFRSF11A, PLEC, CEP112, NADK, FZR1, SLC11A2, TTPAL, SPAG16, AGAP2, IFT56, XPC, COLEC12,
PPCDC, TMEM63A, NR2F6, RBM27, ILKAP, MAP3K11, YDJC, IQGAP3, COLGALT2, VSIG10, HOOK2, PTGFRN, CDO1, AURKA, CFL1, SYVN1, RUSC1, ANKRD1, CCDC171, XPO7, PITPNC1, LUC7L, CAV1, PRDM16, CLK2,
SUGCT, ZNF585A, NEU1, B4GALNT3, DACT1, PLK1, SLC39A7, FOXN3, PLS3, ALDH5A1, MTG2, PIGQ, RBFOX2, SIRT6, LBX2, STXBP1, NMT1, UBA1, CDC14B, UBE2Q2, PPM1N, BMF, MDM2, ITIH4, MYL6B,
KRT15, MGAT1, RABGAP1L, PALM, UNC119, POR, TBL2, CSTF1, CMBL, PIK3R3, PNKP, SLC29A1, INHA, PLEKHG1, EXOSC1, ANXA11, CITED1, UBL7, TYW1, TNNT2, ANKRD11, YWHAZ, RAB7A, SUPT7L, PHF20,
RBPMS, ZFHX2, RPUSD4, RHOA, PARN, MCUB, MYOCD, WASHC5, HSD11B1L, PPIP5K2, SELENOM, ACVR1B, VPS9D1, GCLC, RAD23B, EPB41L3, ZFTA, ATP8B3, FRMD4B, SPRED2, DCAF11, ZNF703, CPSF3
